rno-miR-128
Mus musculus, miRecords validated targets

Validated targets (1):
- Snap25 (synaptosomal-associated protein 25): PMID 18381601
